Organism: Homo sapiens
Source: Harmonizome dataset HMDB Metabolites of Enzymes
Set type: metabolite
Association: protein-metabolite associations by manual literature curation
Measurement: association by literature curation

Genes (34):
APOA1, APOA4, APOA5, APOB, APOC3, APOE, CD36, CEL, CES1, CETP, CPT1A, CPT1B, CPT2, DGAT1, DGAT2, LIPA, LIPC, LIPE, LIPF, LIPG, LPL, MGLL, MOGAT1, MOGAT2, MOGAT3,
MTTP, P4HB, PLB1, PNLIP, PNLIPRP1, PNLIPRP2, PNPLA3, PNPLA4, SLC27A1

Gene set: TG(20:4(5Z,8Z,11Z,14Z)/22:1(13Z)/22:5(7Z,10Z,13Z,16Z,19Z))
Link: http://www.hmdb.ca/metabolites/HMDB54163
